UGACCUA
Sus scrofa, miEAA, miRBase Seed family mature

microRNAs (2):
- ssc-miR-192
- ssc-miR-215
